# fewer seam cells WBPhenotype:0001923

Organism: Caenorhabditis elegans
Source: WormEnrichr library Phenotypes WormBase 2018
Set type: genes associated with a phenotype

Genes (28):
- bcl-7 (BCL7-like protein)
- cdc-42 (Cell division control protein 42 homolog)
- ceh-16 (Homeobox protein engrailed-like ceh-16)
- cye-1 (G1/S-specific cyclin-E)
- dsh-1 (DiSHevelled related)
- dsh-2 (DiSHevelled related)
- ect-2 (Protein ECT2)
- egl-18 (Putative transcription factor egl-18)
- F02E9.1 (Vacuolar ATPase assembly protein VMA22)
- F59G1.10 (ncRNA)
- F59G1.12 (ncRNA)
- F59G1.13 (ncRNA)
- F59G1.4 (LisH domain-containing protein;VQ domain-containing protein)
- hbl-1 (C2H2-type domain-containing protein;Hunchback-like protein)
- him-1 (Structural maintenance of chromosomes protein 1)
- kin-20 (Casein kinase I isoform delta)
- lin-28 (Protein lin-28)
- lin-4 (ncRNA)
- lin-41 (Protein lin-41)
- lin-42 (PAS domain-containing protein;Period protein homolog lin-42)
- lin-43
- lit-1 (Serine/threonine kinase NLK)
- mdf-2 (HORMA domain-containing protein;Mitotic spindle assembly checkpoint protein MAD2A)
- mom-4 (Mitogen-activated protein kinase kinase kinase mom-4)
- pst-1 (Adenosine 3'-phospho 5'-phosphosulfate transporter 1)
- sys-1 (Beta-catenin homolog sys-1)
- wrm-1 (Armadillo repeat-containing protein wrm-1)
- ykt-6 (synaptobrevin family protein)
